Organism: Homo sapiens
Source: Harmonizome dataset Reactome Pathways 2024
Set type: pathway
Association: protein-pathway associations from curated pathways
Measurement: association by literature curation

Genes (8):
PIP5K1B, DVL3, DVL2, CSNK1E, DVL1, CSNK2A1, CSNK2B, CSNK2A2

Gene list: WNT mediated activation of DVL
Link: https://reactome.org/PathwayBrowser/#/R-HSA-201688
